microRNA set: RP11-49K24.8
Species: Homo sapiens
Database: miEAA, NPInter mature

microRNAs (12):
hsa-miR-130a-3p, hsa-miR-130b-3p, hsa-miR-190a-5p, hsa-miR-190b-5p, hsa-miR-19b-1-5p, hsa-miR-212-5p, hsa-miR-301a-3p, hsa-miR-301b-3p, hsa-miR-346, hsa-miR-3666, hsa-miR-4295, hsa-miR-454-3p
